Organism: Homo sapiens
Source: Harmonizome dataset GO Biological Process Annotations 2023
Set type: biological process
Association: gene-biological process associations from curated gene annotations
Measurement: association by literature curation

Genes (30):
- ARHGEF6 (Rac/Cdc42 guanine nucleotide exchange factor 6)
- CRKL (CRK like proto-oncogene, adaptor protein)
- DAXX (death domain associated protein)
- DUSP9 (dual specificity phosphatase 9)
- GPS1 (G protein pathway suppressor 1)
- GPS2 (G protein pathway suppressor 2)
- LRRK2 (leucine rich repeat kinase 2)
- MAP2K4 (mitogen-activated protein kinase kinase 4)
- MAP2K7 (mitogen-activated protein kinase kinase 7)
- MAP3K10 (mitogen-activated protein kinase kinase kinase 10)
- MAP3K11 (mitogen-activated protein kinase kinase kinase 11)
- MAP3K12 (mitogen-activated protein kinase kinase kinase 12)
- MAP3K13 (mitogen-activated protein kinase kinase kinase 13)
- MAP3K20 (mitogen-activated protein kinase kinase kinase 20)
- MAP3K5 (mitogen-activated protein kinase kinase kinase 5)
- MAP3K7 (mitogen-activated protein kinase kinase kinase 7)
- MAP4K1 (mitogen-activated protein kinase kinase kinase kinase 1)
- MAP4K2 (mitogen-activated protein kinase kinase kinase kinase 2)
- MAP4K3 (mitogen-activated protein kinase kinase kinase kinase 3)
- MAPK10 (mitogen-activated protein kinase 10)
- MAPK8 (mitogen-activated protein kinase 8)
- MAPK8IP1 (mitogen-activated protein kinase 8 interacting protein 1)
- MAPK8IP2 (mitogen-activated protein kinase 8 interacting protein 2)
- MAPK9 (mitogen-activated protein kinase 9)
- MINK1 (misshapen like kinase 1)
- PTGER4 (prostaglandin E receptor 4)
- SH2D3A (SH2 domain containing 3A)
- SH2D3C (SH2 domain containing 3C)
- TNFRSF19 (TNF receptor superfamily member 19)
- TRIB1 (tribbles pseudokinase 1)

Gene set: JNK cascade
An intracellular protein kinase cascade containing at least a JNK (a MAPK), a JNKK (a MAPKK) and a JUN3K (a MAP3K). The cascade can also contain two additional tiers: the upstream MAP4K and the downstream MAP Kinase-activated kinase (MAPKAPK). The kinases in each tier phosphorylate and activate the kinases in the downstream tier to transmit a signal within a cell. (Gene Ontology, GO_0007254)
Link: http://amigo.geneontology.org/amigo/term/GO_0007254
